Phenotype: adult stomodeal nerve
Species: Drosophila melanogaster
Database: FlyBase phenotype annotations (phenotypic class, or the anatomical structure affected)
Description: Nerve arising from the corpus cardiacum (Rajashekhar and Singh, 1994), located along the dorsal surface of the esophagus. After it exits from the esophageal canal it loops ventrally and anastomoses with the pharyngeal nerve to form the recurrent nerve (Rajashekhar and Singh, 1994). It enters the tritocerebrum, ascends dorsally and arborizes near the midline.
Identifier: FBbt:00004048
Parent terms: is a nerve

Genes whose perturbation gives this phenotype (3):
- l(3)01728 (lethal (3) 01728): l(3)01728<01728> PMID:9205135
- msn (misshapen): msn<06683> PMID:9205135
- pros (prospero): pros<10419> PMID:9205135; pros<02526> PMID:9205135
